Organism: Mus musculus
Source: miEAA, GO Annotations indirect mature

microRNAs (141):
mmu-let-7c-5p, mmu-miR-106a-5p, mmu-miR-106b-5p, mmu-miR-10a-5p, mmu-miR-10b-5p, mmu-miR-1188-5p, mmu-miR-1194, mmu-miR-1195, mmu-miR-1197-3p, mmu-miR-1199-5p, mmu-miR-122-5p, mmu-miR-124-3p, mmu-miR-1249-3p, mmu-miR-125b-2-3p, mmu-miR-125b-5p, mmu-miR-128-3p, mmu-miR-129-1-3p, mmu-miR-129-2-3p, mmu-miR-129-5p, mmu-miR-132-3p, mmu-miR-133a-3p, mmu-miR-133b-3p, mmu-miR-135a-5p, mmu-miR-136-5p, mmu-miR-138-5p,
mmu-miR-139-5p, mmu-miR-142a-3p, mmu-miR-146b-5p, mmu-miR-149-5p, mmu-miR-150-5p, mmu-miR-155-5p, mmu-miR-15a-5p, mmu-miR-16-5p, mmu-miR-17-5p, mmu-miR-1896, mmu-miR-1941-5p, mmu-miR-195a-5p, mmu-miR-1971, mmu-miR-1981-5p, mmu-miR-1983, mmu-miR-199a-5p, mmu-miR-19a-3p, mmu-miR-200a-3p, mmu-miR-200b-3p, mmu-miR-204-5p, mmu-miR-20a-5p, mmu-miR-212-3p, mmu-miR-214-3p, mmu-miR-216a-5p, mmu-miR-216b-5p,
mmu-miR-217-5p, mmu-miR-22-3p, mmu-miR-223-3p, mmu-miR-224-5p, mmu-miR-23a-3p, mmu-miR-23b-3p, mmu-miR-24-3p, mmu-miR-26a-1-3p, mmu-miR-26a-5p, mmu-miR-27a-3p, mmu-miR-290a-5p, mmu-miR-292a-5p, mmu-miR-296-3p, mmu-miR-297a-5p, mmu-miR-298-5p, mmu-miR-29b-3p, mmu-miR-301b-3p, mmu-miR-3064-5p, mmu-miR-3065-5p, mmu-miR-3071-5p, mmu-miR-3082-5p, mmu-miR-3085-3p, mmu-miR-3089-5p, mmu-miR-30e-5p, mmu-miR-31-5p,
mmu-miR-3106-5p, mmu-miR-3110-5p, mmu-miR-324-3p, mmu-miR-329-3p, mmu-miR-338-5p, mmu-miR-339-5p, mmu-miR-340-5p, mmu-miR-342-3p, mmu-miR-344-3p, mmu-miR-344c-3p, mmu-miR-3471, mmu-miR-3473d, mmu-miR-34a-5p, mmu-miR-351-5p, mmu-miR-362-3p, mmu-miR-362-5p, mmu-miR-377-3p, mmu-miR-3968, mmu-miR-412-3p, mmu-miR-425-5p, mmu-miR-449a-5p, mmu-miR-451a, mmu-miR-465a-3p, mmu-miR-465a-5p, mmu-miR-465b-3p,
mmu-miR-465b-5p, mmu-miR-465c-3p, mmu-miR-465c-5p, mmu-miR-466d-5p, mmu-miR-466f-3p, mmu-miR-466i-3p, mmu-miR-466i-5p, mmu-miR-466k, mmu-miR-466l-5p, mmu-miR-466m-3p, mmu-miR-466n-3p, mmu-miR-466o-3p, mmu-miR-466q, mmu-miR-467f, mmu-miR-500-3p, mmu-miR-501-3p, mmu-miR-501-5p, mmu-miR-511-3p, mmu-miR-5116, mmu-miR-5125, mmu-miR-5127, mmu-miR-5135, mmu-miR-541-5p, mmu-miR-546, mmu-miR-654-3p,
mmu-miR-665-3p, mmu-miR-667-3p, mmu-miR-669m-3p, mmu-miR-672-5p, mmu-miR-674-5p, mmu-miR-706, mmu-miR-709, mmu-miR-743a-3p, mmu-miR-743b-3p, mmu-miR-758-3p, mmu-miR-760-5p, mmu-miR-7a-5p, mmu-miR-7b-5p, mmu-miR-804, mmu-miR-878-5p, mmu-miR-9-5p

microRNA set: positive regulation of cysteine-type endopeptidase activity involved in apoptotic process (GO:0043280)
